Organism: Schizosaccharomyces pombe
Source: PomBase single-locus phenotype annotations

Genes whose perturbation gives this phenotype (2):
- par1 (serine/threonine protein phosphatase PP2A regulatory subunit B-56 Par1): par1delta (deletion, cell growth assay) PMID:34984977
- rst2 (DNA-binding transcription factor, glucose starvation sensing, Rst2): rst2delta (deletion, cell growth assay) PMID:34984977

Phenotype: resistance to phloxine B
An increased chemical resistance phenotype observed in the vegetative growth phase of the life cycle in which cells grow in the presence of a higher concentration of phloxine B than normal.
Identifier: FYPO:0009037
Synonyms: resistance to phloxine B during vegetative growth; resistant to phloxine B
Parent terms: is a increased resistance to chemical during vegetative growth
